Organism: Homo sapiens
Source: TFLink, small- and large-scale evidence

Targets (2266):
AAGAB, AAK1, AAR2, ABCD3, ABCF1, ABHD13, ABHD17B, ABITRAM, ABT1, ACADS, ACAP3, ACBD3, ACER3, ACOX1, ACOX3, ACTR5, ACYP2, ADAMTS7, ADAP2, ADAR, ADAT2, ADCK1, ADD1, ADGRE3, ADK,
ADNP, ADPGK, ADPRHL1, ADPRS, ADRM1, AFF4, AGK, AGO3, AGPAT2, AHCY, AHDC1, AIMP1, AK6, AKAP3, AKAP8, AKTIP, ALDH6A1, ALG1, ALG10, ALG10B, ALG2, ALG3, ALKBH3, ALKBH8, ALMS1,
ALYREF, AMDHD2, AMMECR1L, AMN, ANAPC1, ANAPC11, ANAPC2, ANAPC4, ANKFY1, ANKIB1, ANKRD17, ANKRD40, ANKRD46, ANKRD49, ANKRD50, ANKRD54, ANKS6, ANXA4, AOPEP, AP1G1, AP2B1, AP3M1, AP3S2, AP4M1, AP5Z1,
APC2, APEH, API5, APIP, APMAP, APOM, APPL2, APTX, AQR, ARB2A, ARCN1, AREL1, ARFGEF2, ARFIP1, ARFRP1, ARGLU1, ARHGAP1, ARHGDIA, ARHGEF1, ARHGEF18, ARHGEF7, ARID1A, ARIH1, ARIH2, ARL14EP,
ARL6, ARL6IP6, ARL8B, ARMC1, ARMC9, ARPC2, ARPC4, ARPC4-TTLL3, ARPC5L, ARRDC1, ARVCF, ASAH2B, ASB13, ASB6, ASDURF, ASNSD1, ATAD3A, ATAD3B, ATF3, ATG14, ATG16L2, ATG4B, ATG4C, ATG5, ATG7,
ATP13A1, ATP13A4, ATP5F1A, ATP5MC2, ATP5MC3, ATP6V0A2, ATP6V1C1, ATP6V1G1, ATP6V1H, ATP9B, ATRIP, ATXN1L, AUP1, AURKA, AURKAIP1, AURKC, AVL9, AXIN1, B3GAT3, B4GALT2, B4GAT1, BABAM2, BAG6, BANF1, BAP1,
BBLN, BBS1, BBS4, BCAR1, BCKDHA, BCL10, BCL2L2, BCL7B, BCL9L, BECN1, BET1, BICD2, BIN3, BLOC1S1, BLTP1, BLTP2, BLZF1, BMS1, BNIP2, BOD1L1, BORCS8, BRAF, BRCA1, BRCA2, BRD1,
BRD10, BRF2, BRMS1, BSN, BTAF1, BTBD1, BTBD2, BTK, BUD13, BUD31, C10orf143, C11orf65, C12orf43, C12orf76, C15orf61, C16orf46, C17orf58, C17orf75, C18orf21, C19orf47, C19orf53, C1D, C1orf174, C1orf216, C1orf35,
C1orf52, C1orf74, C1QTNF1, C21orf91, C2CD2L, C2orf42, C3orf38, C4orf46, C5orf15, C6orf89, C8orf33, C8orf74, C9orf78, C9orf85, CACTIN, CALB2, CAMK2N1, CAMTA2, CAND1, CAPZA2, CASD1, CASP9, CATSPERD, CBFB, CBX4,
CBX7, CCAR2, CCDC121, CCDC124, CCDC137, CCDC152, CCDC157, CCDC174, CCDC22, CCDC25, CCDC43, CCDC47, CCDC59, CCDC7, CCDC71, CCDC88B, CCDC97, CCNDBP1, CCNL1, CCNL2, CCT2, CCT4, CCT6B, CCT7, CCZ1B,
CD33, CDC14B, CDC23, CDC42SE1, CDCA5, CDK10, CDK11A, CDK11B, CDK5RAP1, CDK5RAP2, CDK5RAP3, CDKAL1, CDKL3, CDKN2C, CDR2, CEBPZOS, CENATAC, CENPA, CENPBD1P, CENPP, CENPQ, CENPW, CEP131, CEP162, CEP41,
CEP57, CEP76, CERCAM, CES2, CFAP263, CFAP410, CFAP57, CFAP61, CGGBP1, CHCHD5, CHFR, CHIC1, CHID1, CHKB, CHKB-CPT1B, CHLSN, CHM, CHML, CHMP1A, CHMP1B, CHMP2A, CHMP4A, CHURC1, CHURC1-FNTB, CIAO1,
CIAO2B, CINP, CIP2A, CIRBP, CIRSR, CIZ1, CKAP5, CLASP2, CLASRP, CLCN7, CLINT1, CLK3, CLN5, CLPB, CLPTM1, CLPTM1L, CMTR1, CMTR2, CNIH3, CNOT7, COA5, COG1, COG4, COG5, COG8,
COIL, COLEC11, COMMD1, COMMD2, COMMD4, COMMD6, COMMD8, COMMD9, COPE, COPG2, COPS2, COPS6, COPS7B, COPS8, COPS9, COQ7, COQ8A, COX16, COX17, COX19, COX5B, CPD, CPEB3, CPNE7, CPSF1,
CPSF3, CPTP, CRACR2A, CRBN, CRIPAK, CRNKL1, CRTAP, CRYZ, CSAD, CSAG1, CSNK1D, CSTB, CSTF1, CSTF2, CSTPP1, CTDNEP1, CTDP1, CTSA, CTU1, CTU2, CUL4A, CWC15, CWC25, CWF19L1, CYB561D1,
CYB5B, CYB5D2, CYB5R3, CYBC1, CYP20A1, CYP2E1, CYP46A1, CYREN, CYSRT1, CYTH2, DALRD3, DCAF1, DCAF17, DCBLD1, DCK, DCP1A, DCP1B, DCPH1, DCTD, DCTN6, DDX1, DDX19A, DDX19B, DDX21, DDX31,
DDX41, DDX42, DDX47, DDX49, DDX50, DDX51, DDX53, DDX55, DDX59, DEDD2, DENR, DEPDC7, DERL1, DERL2, DESI1, DESI2, DET1, DGAT1, DGUOK, DHCR7, DHDDS, DHPS, DHRS1, DHRS7, DHX30,
DHX35, DHX36, DHX38, DHX40, DHX57, DIABLO, DICER1, DIS3L, DIS3L2, DLL1, DMAC2, DMAC2L, DMAP1, DNAAF19, DNAAF5, DNAH7, DNAI7, DNAJB1, DNAJB12, DNAJB6, DNAJC11, DNAJC19, DNAJC24, DNAJC25, DNAJC25-GNG10,
DNAJC8, DNLZ, DNM1, DNTTIP1, DNTTIP2, DOCK4, DOCK7, DOHH, DOK4, DOLPP1, DPAGT1, DPCD, DPH2, DPH3, DPM1, DPP9, DRG2, DSE, DTWD2, DTYMK, DUS1L, DUS2, DUS4L, DUSP22, DVL1,
DVL2, DYNC2I2, DYNC2LI1, DYNLL1, DYNLRB2, DYNLT2, DZANK1, DZIP3, E2F4, EAF1, EAF2, EAPP, EBNA1BP2, ECD, ECE2, ECHDC3, ECSIT, ECT2, EDC3, EDC4, EDF1, EDRF1, EEA1, EEF1AKMT4, EEF1AKMT4-ECE2,
EEF1D, EEF2, EFCAB14, EFCAB6, EFCAB7, EFL1, EFR3A, EFTUD2, EGLN2, EGR3, EHMT1, EIF1AD, EIF2A, EIF2AK4, EIF2B1, EIF2B2, EIF2B5, EIF2D, EIF3D, EIF3E, EIF3F, EIF3G, EIF3H, EIF3L, EIF4ENIF1,
EIF6, ELAC1, ELMOD2, ELMOD3, ELOB, ELP1, ELP4, ELP5, EMC3, EMC4, EMC7, EME1, EML5, ENDOD1, ENDOV, ENOX2, ENPP3, ENTR1, EPG5, EPN1, EPRS1, EPS15L1, ERAL1, ERBB2, ERBIN,
ERCC3, ERCC4, ERCC5, ERCC6, ERCC6L, ERGIC3, ERLIN2, ERMARD, ERV3-1, ERVK3-1, ESS2, ESYT1, ESYT2, ETAA1, ETFDH, ETFRF1, EXD2, EXD3, EXOC1, EXOC3, EXOG, EXOSC10, EXOSC3, EXOSC4, EXOSC5,
EXOSC9, EXTL3, EZR, FADD, FADS3, FAF1, FAHD1, FAHD2A, FAM114A2, FAM120B, FAM133B, FAM135A, FAM149B1, FAM168A, FAM184A, FAM187A, FAM204A, FAM20B, FAM217B, FAM222B, FAM3C, FAM76B, FAM8A1, FANCB, FANCD2,
FAR1, FARS2, FASTKD2, FBF1, FBXL12, FBXL20, FBXL4, FBXL5, FBXL9P, FBXO21, FBXO25, FBXO28, FBXO30, FBXO38, FBXO4, FBXO42, FBXO45, FBXO6, FBXO7, FBXW11, FBXW2, FBXW7, FBXW8, FBXW9, FCF1,
FCHO1, FCHSD1, FCHSD2, FDX2, FDXR, FEM1B, FERRY3, FGD2, FGD3, FGD4, FGF22, FHIP2B, FIGNL1, FIRRM, FLNA, FN3K, FNDC3A, FOXK2, FOXRED1, FRA10AC1, FRG1, FRS2, FSAF1, FSD1L, G6PD,
GABARAP, GABPB2, GALC, GALK2, GALNS, GAN, GANC, GAPVD1, GAREM2, GARS1, GAS2, GATB, GATC, GBA1, GBF1, GCC1, GCDH, GEMIN7, GET3, GFI1B, GFM1, GFM2, GFUS, GGA1, GGA3,
GID8, GLB1L, GLE1, GLMP, GLOD4, GLT8D1, GLT8D2, GLUL, GLYR1, GMPPB, GNA15, GNAI3, GNAS, GNB1, GNL3, GNL3L, GNPAT, GNPTG, GNS, GOLGA1, GOLGA3, GOSR1, GOSR2, GPALPP1, GPAM,
GPATCH3, GPATCH4, GPBP1L1, GPD1L, GPD2, GPN1, GPR155, GPRASP3, GPS2, GRHPR, GRN, GRPEL2, GRWD1, GSTCD, GTF2A2, GTF2H3, GTF3C3, GTF3C5, GTPBP10, GTPBP3, GTPBP4, GTPBP8, GUCD1, GUF1, GZF1,
H6PD, HAGH, HASPIN, HAUS2, HAUS5, HCFC2, HDAC4, HDAC6, HDGF, HDHD3, HDHD5, HEATR1, HECTD1, HECTD3, HECTD4, HELQ, HEMK1, HERC3, HERPUD2, HEXA, HEXD, HGH1, HIF1AN, HIGD2B, HIKESHI,
HIPK3, HIRA, HMGB1, HMGCL, HMGXB3, HMGXB4, HNRNPC, HNRNPF, HPCAL1, HPS1, HPS4, HPS6, HSF2BP, HSPBP1, HTD2, HTRA2, HUS1, ICE1, ICE2, IDH3B, IFT22, IFT56, IGF1R, IGF2R, IGHMBP2,
IKBKG, ILK, ILKAP, IMMP1L, IMPA2, IMPACT, ING5, INHA, INO80, INO80C, INTS1, INTS11, INTS12, INTS4, INTS5, IPO11, IPO4, IPPK, IQCC, IQCE, IQCH, IRGQ, ISG20L2, ISLR2, IST1,
ITGA7, ITGAE, ITGB1BP1, ITGB3BP, ITGB4, JMJD4, JMJD8, JRK, KANSL3, KARS1, KAT14, KAT5, KAT8, KBTBD4, KCNH5, KCNK9, KCTD10, KCTD21, KCTD5, KCTD7, KDF1, KDM1A, KDM4C, KDM4D, KDM5A,
KEAP1, KIAA0825, KIAA1143, KIAA1958, KIDINS220, KIF15, KIF16B, KIF27, KIF2A, KIF4A, KIF7, KLC4, KLF13, KLHDC4, KLHL12, KLHL20, KLHL26, KLHL42, KLHL7, KLK2, KRABD3, KRIT1, KRR1, KTI12, KXD1,
KYAT1, L2HGDH, L3MBTL3, LACTB, LAMP1, LAMTOR3, LAMTOR5, LAPTM4A, LARP4B, LARS2, LAS1L, LCLAT1, LCMT1, LCMT2, LDAH, LDLRAP1, LHPP, LIG4, LIMD1, LIMK2, LIN52, LLPH, LMAN2, LMF2, LMNTD2,
LMTK2, LONP1, LONP2, LPCAT4, LPIN3, LRFN4, LRP3, LRPAP1, LRPPRC, LRRC28, LRRC40, LRRC46, LRRC47, LRRC57, LRRC59, LRRC8A, LRRCC1, LRSAM1, LRWD1, LSG1, LSM2, LSM5, LSM6, LTN1, LTO1,
LTV1, LUC7L, LUC7L3, LYPLA2, LYRM4, LYSET, LYSMD1, LYST, LZIC, MACROH2A1, MAD2L2, MAEA, MAF1, MAGEA12, MAGEB1, MAGOH, MAGOHB, MAIP1, MALSU1, MAN2B2, MAN2C1, MANBAL, MAP2K1, MAP3K3, MAPDA,
MAPK3, MAPK6, MAPK8IP3, MAPKAPK5, MAPRE2, MARCHF7, MARCHF8, MARK4, MAT2B, MAU2, MBD3L1, MBIP, MBTPS2, MCAT, MCEE, MCF2L2, MCIDAS, MCM3AP, MCM6, MCM7, MCM8, MCOLN1, MCRIP1, MCRS1, MDH1B,
MDM4, MED10, MED15, MED18, MED22, MED23, MED24, MED27, MED28, MED30, MED4, MED6, MED8, MED9, MEF2B, MEF2D, MEIS1, METAP1, METAP1D, METAP2, METTL14, METTL15, METTL18, METTL22, METTL25,
METTL25B, METTL2A, METTL2B, METTL3, METTL6, METTL8, METTL9, MFAP3, MFN1, MFN2, MFSD1, MGAT1, MGME1, MIA3, MICALL2, MICU2, MICU3, MIF, MIF4GD, MIGA1, MINDY3, MINPP1, MIOS, MIPEP, MIS12,
MITD1, MIX23, MKRN2, MKRN3, MKS1, MLST8, MMUT, MNAT1, MNS1, MOB4, MOCS3, MON2, MORN2, MOSPD2, MPDU1, MPHOSPH10, MPHOSPH6, MPV17, MRE11, MRM2, MRM3, MRPL10, MRPL11, MRPL13, MRPL16,
MRPL2, MRPL20, MRPL21, MRPL27, MRPL3, MRPL30, MRPL33, MRPL36, MRPL39, MRPL4, MRPL40, MRPL43, MRPL44, MRPL46, MRPL48, MRPL53, MRPL58, MRPL9, MRPS11, MRPS14, MRPS15, MRPS16, MRPS17, MRPS18C, MRPS2,
MRPS21, MRPS22, MRPS24, MRPS28, MRPS31, MRPS33, MRPS35, MRPS7, MSANTD2, MTBP, MTERF1, MTERF4, MTF2, MTFR2, MTG1, MTG2, MTHFD1L, MTHFSD, MTIF2, MTMR10, MTMR9, MTOR, MTR, MTRES1, MTRF1,
MTTP, MTX1, MTX2, MUL1, MXD4, MYDGF, MYL12B, MZT2B, N4BP1, NAA15, NAA60, NADSYN1, NAF1, NAGPA, NAPA, NAT10, NAT9, NBR1, NCAPG2, NCAPH2, NCBP2, NCBP2AS2, NCKIPSD, NCR1, NDFIP2,
NDOR1, NDUFA10, NDUFA3, NDUFA7, NDUFA9, NDUFAB1, NDUFAF1, NDUFAF8, NDUFB6, NDUFB7, NDUFC1, NDUFC2, NDUFC2-KCTD14, NDUFS3, NDUFS6, NDUFS7, NDUFV3, NECTIN1, NEK4, NEK6, NEK9, NELFA, NELFE, NEURL2, NFE2L3,
NFIC, NFRKB, NFS1, NFX1, NFYC, NGDN, NHEJ1, NHLRC3, NHP2, NICOL1, NIP7, NIPA2, NIPSNAP2, NKAP, NKIRAS2, NLE1, NLGN2, NMD3, NME1, NME2, NME6, NME7, NMNAT1, NNT, NOC2L,
NOC4L, NOL10, NOL12, NOL7, NOL8, NOL9, NOM1, NOP16, NOP9, NOTCH2NLA, NOXA1, NPEPPS, NPHP1, NPW, NR1D2, NRBF2, NRF1, NSA2, NSFL1C, NSMAF, NSMCE2, NSUN2, NSUN5, NSUN6, NT5C,
NTHL1, NTMT1, NTNG2, NUB1, NUBP1, NUBP2, NUBPL, NUCKS1, NUDC, NUDCD3, NUDT1, NUDT9, NUF2, NUFIP1, NUP107, NUP133, NUP153, NUP160, NUP214, NUP37, NUP50, NUP54, NUP93, NUP98, NXF1,
NXT2, OAZ3, OBSL1, OGFOD3, OGFR, OLA1, OPA1, OPN3, ORC1, ORMDL1, OS9, OSBPL7, OSCAR, OSGIN1, OST4, OTULIN, OTX1, OXLD1, OXNAD1, PABPN1, PACRG, PACRGL, PAFAH1B1, PAIP2, PAK1,
PARK7, PARL, PARN, PARP1, PARP12, PARP16, PARPBP, PASK, PAX8, PAXBP1, PAXX, PBRM1, PCBP2, PCED1A, PCID2, PCLAF, PCM1, PCNP, PCSK6, PCSK7, PCTP, PCYOX1, PDAP1, PDCD6, PDCD6IP,
PDCD7, PDE12, PDE6D, PDF, PDHX, PDSS1, PDXDC1, PDZD11, PEDS1, PEDS1-UBE2V1, PEF1, PELP1, PEPD, PET100, PET117, PEX1, PEX10, PEX12, PEX13, PEX26, PEX3, PFDN1, PFKM, PGAM5, PGAP2,
PGAP3, PGBD3, PGBD4, PGGT1B, PGS1, PHAF1, PHAX, PHF10, PHF20L1, PHF7, PHF8, PHKG2, PHRF1, PIAS4, PIDD1, PIERCE1, PIGA, PIGC, PIGG, PIGO, PIGQ, PIGT, PIGU, PIK3C3, PIK3CD,
PIN4, PINX1, PIP4K2B, PISD, PITHD1, PITX1, PJVK, PKIG, PLCD3, PLD3, PLEKHG4, PLEKHM3, PLOD1, PLPP6, PLXND1, PMF1, PMPCA, PMPCB, PMS1, PNMA8A, PNPLA6, POLA1, POLB, POLDIP2, POLG,
POLL, POLM, POLR1F, POLR1H, POLR2C, POLR2D, POLR2E, POLR2J, POLR2J3, POLR2K, POLR2M, POLR3B, POLR3D, POLR3F, POM121, POMGNT1, POMP, POMZP3, POP4, POT1, PPAN, PPCDC, PPCS, PPEF1, PPFIA4,
PPHLN1, PPID, PPIE, PPIH, PPIL4, PPM1B, PPM1F, PPP1CC, PPP1R2, PPP1R37, PPP1R7, PPP1R8, PPP2R3B, PPP2R5C, PPP4R2, PPP4R3A, PPP6R1, PPT1, PRCC, PRDM2, PRDX6, PRELID1, PRIM2, PRKN, PRKRA,
PRKRIP1, PRMT3, PRMT7, PROSER1, PRPF18, PRPF31, PRPF38A, PRPF40A, PRPF40B, PRPF6, PRPF8, PRR14L, PRRT3, PRSS27, PRXL2B, PSCA, PSEN2, PSMB7, PSMC1, PSMC3, PSMC6, PSMD12, PSMD13, PSMD2, PSMD3,
PSMD6, PSMD7, PSMD8, PSMD9, PSME3, PSME3IP1, PSMF1, PSMG2, PSMG4, PSTK, PTK2B, PTPN11, PTPN18, PTPN2, PTPN21, PTS, PUM3, PUS1, PUS10, PUSL1, PWP1, PXYLP1, PYCR1, PYCR2, PYURF,
QPCTL, QRSL1, QSOX1, QTGAL, R3HCC1, R3HDM2, RAB18, RAB1A, RAB24, RAB2B, RAB30, RAB32, RAB4B, RAB5C, RAB8A, RABEP2, RABL2B, RAD17, RAD18, RAD23B, RAD51AP1, RAE1, RAG1, RANBP1, RANBP2,
RANBP6, RANBP9, RAP1GDS1, RAP2C, RASSF7, RBKS, RBM15B, RBM19, RBM28, RBM3, RBM34, RBM42, RBM45, RBM48, RBM8A, RCAN1, RCBTB1, RCE1, RECQL5, RERG, RETSAT, REX1BD, REXO4, RFC1, RFC5,
RFPL3S, RFT1, RFXANK, RGS2, RGS5, RHBDD2, RIC8B, RIMOC1, RINT1, RLF, RMC1, RMDN2, RMDN3, RMND1, RNASEH1, RNASEH2B, RNASEK, RNASEK-C17orf49, RNF126, RNF130, RNF138, RNF149, RNF166, RNF181, RNF185,
RNF214, RNF26, RNF38, RNF6, RNGTT, RNPEP, RNPS1, ROMO1, RPF2, RPL11, RPL12, RPL17, RPL17-C18orf32, RPL23, RPL26, RPL26L1, RPL27, RPL29, RPL31, RPL34, RPL35, RPL36A, RPL36A-HNRNPH2, RPL37, RPL38,
RPL6, RPL7A, RPL8, RPP14, RPP38, RPP40, RPS10, RPS10-NUDT3, RPS14, RPS15, RPS15A, RPS17, RPS18, RPS19, RPS20, RPS21, RPS24, RPS28, RPS3A, RPS4X, RPS6KA4, RPS6KB2, RPS6KL1, RPS7, RPSA,
RPTOR, RPUSD2, RPUSD4, RRAGC, RRM1, RRP1, RRP15, RRP1B, RRP7A, RRP8, RSAD1, RSPRY1, RSRC1, RTCA, RTF2, RTN4IP1, RTTN, RUFY1, RUFY3, RUNX1T1, RUVBL1, RWDD1, RWDD3, S100A2, S100PBP,
SAAL1, SAMD8, SAMM50, SAP18, SAP30BP, SAR1B, SARM1, SART1, SAXO2, SAYSD1, SCAMP2, SCAP, SCG3, SCLY, SCNM1, SCP2, SCRIB, SCRN3, SDF2, SDHAF3, SDHB, SDHD, SEC11A, SEC13, SEC14L1,
SEC22B, SEC24C, SEC61B, SECISBP2, SECISBP2L, SEL1L, SELENOH, SELENON, SEM1, SENP1, SENP2, SENP3, SEPTIN1, SEPTIN5, SERP1, SERPINB9, SETD4, SETD6, SETDB1, SETX, SF3A1, SF3A3, SF3B2, SF3B3, SF3B4,
SF3B5, SFMBT1, SFSWAP, SGSM1, SH2B1, SHARPIN, SHC4, SIGIRR, SIRAL1, SIRT3, SIVA1, SKAP2, SKIC2, SKIC8, SKP1, SKP2, SLBP, SLC15A4, SLC19A1, SLC25A12, SLC25A16, SLC25A26, SLC25A4, SLC25A46, SLC27A5,
SLC29A3, SLC33A1, SLC35A3, SLC35B1, SLC35B2, SLC35B3, SLC35D1, SLC35E1, SLC35F5, SLC35F6, SLC36A1, SLC38A10, SLC38A12, SLC38A7, SLC39A13, SLC39A3, SLC41A1, SLC44A1, SLC4A1AP, SLC61A1, SLC66A3, SLC71A2, SLC71A3P, SLC75A1, SLC7A6OS,
SLC9A8, SLC9B1, SLF1, SLIRP-OT1, SLX9, SMAD4, SMAD5, SMARCA4, SMARCAD1, SMARCC1, SMC2, SMCR8, SMG7, SMG8, SMIM1, SMIM15, SMIM20, SMIM7, SMPD1, SMPD4, SMS, SMU1, SMUG1, SMURF1, SNAP23,
SNAP47, SNAPIN, SNF8, SNIP1, SNRNP200, SNRNP27, SNRNP35, SNRNP40, SNRNP48, SNRPB2, SNRPC, SNRPD1, SNRPD2, SNRPD3, SNRPE, SNRPF, SNUPN, SNX19, SNX2, SNX30, SNX5, SOCS4, SORBS1, SOX7, SP5,
SP8, SPACA9, SPATA2L, SPATA33, SPATA4, SPATA6, SPATA7, SPCS1, SPG7, SPIDR, SPNS1, SPOPL, SPOUT1, SPRYD4, SPSB3, SPTLC1, SPTY2D1, SRD5A1, SRP14, SRP19, SRP68, SRPRA, SRRD, SRRM5, SRRT,
SRSF11, SRSF8, SRSF9, SRXN1, SSBP1, SSNA1, SSRP1, SSU72, ST13, STAMBP, STEAP3, STEEP1, STK11IP, STK16, STK25, STMP1, STOML2, STX16, STX16-NPEPL1, STX18, STX1B, STXBP2, SUCLA2, SUCLG2, SUDS3,
SUGP1, SULT6B1, SUMF1, SUPT16H, SUPT4H1, SUPT6H, SUPT7L, SUPV3L1, SURF1, SURF2, SUV39H1, SWSAP1, SYAP1, SYF2, SYNGR3, SYNRG, SYPL1, SYT12, SZT2, TAB2, TACC3, TACO1, TADA3, TAF1, TAF11,
TAF1C, TAF2, TAF5L, TAF9, TAF9B, TANGO2, TANK, TARS2, TAS1R1, TBC1D10A, TBC1D13, TBC1D14, TBC1D19, TBC1D22A, TBC1D8, TBCEL, TBCK, TBL3, TBP, TBPL1, TCEA2, TCF25, TCOF1, TCTN1, TDG,
TECPR2, TEFM, TENT2, TEPSIN, TERF1, TERF2IP, TEX10, TFAM, TFAP2A, TFCP2, TFDP1, TFIP11, TFPT, TGS1, THAP4, THBS3, THOC3, THOC5, THUMPD1, THUMPD2, TIGAR, TIGD4, TIGD6, TIGD7, TIMM29,
TIMM8B, TIMMDC1, TINF2, TIPIN, TJAP1, TJP3, TKT, TLCD3A, TLN2, TM2D1, TM2D3, TMA16, TMBIM4, TMBIM6, TMC8, TMCO1, TMED3, TMEM101, TMEM106B, TMEM120A, TMEM126A, TMEM127, TMEM128, TMEM129, TMEM134,
TMEM14C, TMEM161B, TMEM177, TMEM179B, TMEM183A, TMEM184C, TMEM191C, TMEM203, TMEM204, TMEM208, TMEM219, TMEM222, TMEM230, TMEM231, TMEM232, TMEM237, TMEM242, TMEM248, TMEM254, TMEM256, TMEM256-PLSCR3, TMEM33, TMEM39A, TMEM39B, TMEM41A,
TMEM65, TMEM68, TMEM69, TMEM87A, TMEM9B, TMF1, TNIP1, TNKS, TNPO3, TNRC6A, TNS4, TOMM22, TONSL, TOP3A, TOP3B, TOR1B, TOX4, TP53INP1, TPGS1, TPK1, TPP1, TPP2, TPRKB, TPRN, TRAF6,
TRAIP, TRAP1, TRAPPC10, TRAPPC12, TRAPPC2L, TRAPPC5, TRAPPC8, TRDMT1, TREX1, TRIAP1, TRIM35, TRIM4, TRIM52, TRIM56, TRIP12, TRIP4, TRMT1, TRMT10A, TRMT10C, TRMT2A, TRMT44, TRMT6, TRMT61B, TRMU, TRUB1,
TSC1, TSC2, TSFM, TSG101, TSLIG2, TSLIG3B, TSN, TSNARE1, TSR1, TSR2, TSR3, TSSC4, TSSK3, TTC1, TTC14, TTC17, TTC23, TTC23L, TTC4, TTC8, TTC9C, TTF1, TTLL12, TTPAL, TUBGCP3,
TUBGCP6, TUFM, TUSC2, TUT1, TUT7, TVP23B, TWF1, TWNK, TXN2, TXNL1, TXNL4B, TXNRD1, TYK2, TYW3, TYW5, U2AF2, UBAC2, UBAP2, UBE2I, UBE2L3, UBE3B, UBE3C, UBE4A, UBL5, UBN1,
UBN2, UBR4, UBXN1, UBXN2B, UBXN6, UGGT1, UHMK1, UMPS, UNC119, UNC119B, UNC50, UPK3BL1, UQCC1, UQCC4, UQCC6, URB2, URM1, UROD, USB1, USP14, USP20, USP30, USP35, USP38, USP40,
USP42, USPL1, UTP20, UTP3, UVSSA, UXT, VAC14, VAMP3, VCPKMT, VHL, VIRMA, VMA12, VOPP1, VPS11, VPS13B, VPS13D, VPS16, VPS18, VPS25, VPS33A, VPS35L, VPS37A, VPS37D, VPS39, VPS41,
VPS45, VPS50, VPS51, VPS52, VPS53, VPS72, VSTM4, VTA1, VTI1A, VWA8, WAC, WARS2, WASHC2A, WASHC2C, WASHC5, WDFY1, WDHD1, WDR11, WDR18, WDR24, WDR26, WDR36, WDR4, WDR45, WDR53,
WDR7, WDR74, WDR83, WDR83OS, WFDC3, WIPF2, WIPI2, WIZ, WRAP73, WRNIP1, WWP2, XAB2, XPNPEP1, XPNPEP3, XPO4, XRCC2, XRCC6, XRN1, XRN2, XTBD1, XYLT2, YAF2, YARS1, YBEY, YIPF2,
YIPF4, YIPF6, YIPF7, YJU2, YPEL1, YPEL3, YTHDC2, YTHDF1, YWHAE, ZAR1L, ZBED4, ZBED8, ZBED8L, ZBTB14, ZBTB17, ZBTB44, ZC3H10, ZC3H18, ZC3H3, ZC3H6, ZC3HC1, ZCCHC17, ZCCHC2, ZCCHC4, ZCCHC7,
ZCCHC9, ZCRB1, ZDHHC17, ZDHHC4, ZDHHC6, ZER1, ZFAND2A, ZFAND3, ZFP1, ZFP41, ZFP64, ZFP69, ZFPL1, ZFYVE16, ZFYVE26, ZFYVE28, ZGPAT, ZHX1, ZHX1-C8orf76, ZKSCAN1, ZKSCAN2, ZKSCAN4, ZKSCAN8, ZMIZ2, ZMPSTE24,
ZMYND12, ZNF106, ZNF112, ZNF117, ZNF133, ZNF136, ZNF140, ZNF148, ZNF165, ZNF17, ZNF181, ZNF195, ZNF2, ZNF205, ZNF212, ZNF227, ZNF23, ZNF254, ZNF26, ZNF263, ZNF264, ZNF266, ZNF268, ZNF274, ZNF277,
ZNF282, ZNF292, ZNF3, ZNF304, ZNF318, ZNF333, ZNF334, ZNF35, ZNF350, ZNF391, ZNF398, ZNF408, ZNF410, ZNF414, ZNF425, ZNF426, ZNF430, ZNF45, ZNF460, ZNF461, ZNF48, ZNF490, ZNF493, ZNF500, ZNF501,
ZNF502, ZNF507, ZNF513, ZNF514, ZNF518A, ZNF526, ZNF558, ZNF561, ZNF572, ZNF576, ZNF579, ZNF580, ZNF581, ZNF585A, ZNF586, ZNF596, ZNF598, ZNF599, ZNF600, ZNF614, ZNF616, ZNF619, ZNF621, ZNF622, ZNF623,
ZNF646, ZNF654, ZNF668, ZNF669, ZNF670, ZNF670-ZNF695, ZNF681, ZNF7, ZNF70, ZNF701, ZNF706, ZNF707, ZNF708, ZNF717, ZNF721, ZNF740, ZNF75A, ZNF770, ZNF772, ZNF778, ZNF787, ZNF79, ZNF791, ZNF805, ZNF830,
ZNF839, ZNF846, ZNF92, ZNHIT2, ZNHIT3, ZNRD2, ZPR1, ZSCAN12, ZSCAN20, ZSCAN21, ZSCAN25, ZSCAN30, ZSCAN5A, ZSCAN9, ZZEF1, ZZZ3

Transcription factor: PHF20 (PHD finger protein 20)
